Gene set: Maternal smoking around birth 1787
Species: Homo sapiens
Database: Enrichr library UK Biobank GWAS v1
Set type: genes mapped to variants associated with a trait
Resource: https://www.ukbiobank.ac.uk/tag/gwas/

Genes (9):
CHRNA4 PTPRF CHRNA5 FAM163B INPP4B H2BC5 MAML3 NECAB2 RUNX1T1
